FRRS1
Homo sapiens, miEAA, miRTarBase mature

microRNAs (47):
hsa-miR-3689c, hsa-miR-1271-3p, hsa-miR-30c-2-3p, hsa-miR-6799-5p, hsa-miR-1273h-5p, hsa-miR-487b-3p, hsa-miR-6779-5p, hsa-miR-3122, hsa-miR-1257, hsa-miR-450a-1-3p, hsa-miR-6818-3p, hsa-miR-6732-3p, hsa-miR-6513-5p, hsa-miR-10b-5p, hsa-miR-7106-5p, hsa-miR-4728-5p, hsa-miR-7977, hsa-miR-214-5p, hsa-miR-6780a-5p, hsa-miR-548c-3p, hsa-miR-4790-3p, hsa-miR-6895-3p, hsa-miR-4684-5p, hsa-miR-887-5p, hsa-miR-3913-5p,
hsa-miR-6811-3p, hsa-miR-30b-3p, hsa-miR-4421, hsa-miR-550a-5p, hsa-miR-5011-5p, hsa-miR-665, hsa-miR-339-5p, hsa-miR-10a-5p, hsa-miR-3689b-3p, hsa-miR-550a-3-5p, hsa-miR-6883-5p, hsa-miR-5699-3p, hsa-miR-6514-3p, hsa-miR-593-3p, hsa-miR-190a-3p, hsa-miR-149-3p, hsa-miR-383-3p, hsa-miR-1277-5p, hsa-miR-30c-1-3p, hsa-miR-6785-5p, hsa-miR-3689a-3p, hsa-miR-6788-5p
